Transcription factor: MEF2B (myocyte enhancer factor 2B)
Species: Homo sapiens
Database: ChEA3 tissue library, skin
Content: genes co-expressed with the factor in samples of this tissue

Co-expressed genes (300):
TRAF2 TAS1R3 RP11-713C19.1 AC010095.6 RPS3AP3 ALX3 DEFB109B OXCT2 MEIS3P1 PRSS2 REN TEDC2 MEIS3P2 RPSAP9 RNF166 BID LHX9 TACC3 RP11-16L9.1 INAFM1 RP11-1166P10.1 NFU1P1 NUP85 SAMD1 RANBP3
CTA-440B3.1 RP11-46A10.6 TM9SF1 RPS20P35 RPL7P17 B3GNT8 ALG1L9P SF1 MED16 CYP2D7 RPL12P47 BABAM1 MBOAT7 CCHCR1 RPUSD1 PDRG1 NOC4L PNRC2P1 AC138645.1 CHTF18 GRB14 HMGB1P18 FOXM1 TMED10P1 SF3A2
ARMCX7P MAMSTR TRMT61A PHETA1 AC010904.1 RBM42 NCLN BCL2L12 CIZ1 MRPL11 SETP21 GFER CHERP CTDNEP1 TMEM39B SCAF1 ZNF653 CFL1 RP11-256K7.1 ZFP41 NDOR1 KLC2 RPAP3 GANAB MYPOP
INO80E ZC3H3 CCDC86 HIRA RAB35 PRKACA GSK3A CDH24 RP5-1068B5.1 DNAJC4 LMF2 RAD23A NUDC ATN1 AKT1S1 RP11-100G15.7 ATXN2L CPTP RPL23AP80 ZC3H18 WIZ RP11-560B16.5 ACTN4 FHOD1 PRPF19
PTOV1 PTMS RECQL4 CHLSN SULT1A3 MLLT1 RP11-65N13.6 PRKCSH CANT1 SHKBP1 HSF1 GPR137 GNB1L DRAP1 CPSF7 SYMPK SGTA TM4SF4 FOXJ2 SRRT CALM3 ARHGDIA CRTC2 ZDHHC18 FKBP8
CCDC116 SYVN1 GNB2 CLPTM1 DDX54 UBALD1 ALG1L3P ARMC6 RHOT2 TNIP2 SRM MLF2 CD2BP2 INPPL1 AC006449.1 AC006449.2 STARD3 DCAF15 CXXC1 SRXN1 CTB-50L17.10 UBE2M BAG6 NUP62 AC007881.4
KHSRP U2AF2 HSD17B1P1 BTBD2 HRAS MCM5 NLGN2 CNOT3 PPP6R1 TFPT SLC25A22 MTA1 PPP4C ZNF205 UNC119 PITPNM1 STRN4 EPN1 SLC75A1 YKT6 MED25 PFN1 CTD-3214H19.12 RANGAP1 GRWD1
LMNB2 SSRP1 AMH SMARCB1 TMEM177 PRXL2B FAAP100 HGS MAP2K2 PTBP1 TMEM259 TRAF7 GPS1 SORBS3 MRPL4 SPINDOC C1QL1 CLPTM1L CDC42EP1 PPP5C PELI3 SNRPA PRRC2A RNPS1 MBD3
RFNG GPAA1 RAVER1 HS3ST3A1 NELFB SART1 LIME1 MAF1 SLC1A5 TAF6 NEURL4 PSMD3 RNF167 FAM50A GPR62 SZRD1 SCYL1 LL0XNC01-240C2.1 TELO2 ZNF865 SNRPCP11 RAB5C SEM1P1 PES1 PCBP1
HCG4P3 PAK4 SLC2A4RG IRAK1 SETD1A SAMD10 MAZ NECTIN2 CCDC61 VHL TLE5 MEN1 PPP1R14B CDK16 TSSK6 MAPKAPK2 ACD CHMP1A MCAT BANF1 AP2M1 MGAT4B POLD1 RAB1B PARD6A
MAP7D2 BSG ATG4D CIC MRPL12 SF3B4 CARM1 DTX3 ZNF598 RP11-707G14.8 KDELR1 ATXN7L3 CAPNS1 ARAF SRP68P2 UBQLN4 NAT14 HMGN1P38 NFKBIL1 SBK2 GAA FBF1 TMUB1 PRPF6 CHTF8
ARFGAP1 WBP2 ZNF787 QSOX1 TRABD PPP2R1A REXO1 DDRGK1 TRIM28 NSMF ECSIT GRN PPDPF MOB2 ABHD8 GNAI2 THOP1 R3HDM4 RABL6 INTS5 TMEM184B SHARPIN NUCB1 CPNE2 SIGLEC22P
